Term: Sjogren's syndrome
Species: Homo sapiens
Database: DISEASES (Jensen lab), experiments channel; confidence from 1 to 5
Description: An autoimmune disease that involves attack of immune cells which destroy the exocrine glands that produce tears and saliva.
Identifier: DOID:12894
Synonyms: Sicca Syndrome; Sjogren Syndrome; Sjögren syndrome; xerodermosteosis
Parent terms: is a autoimmune disease of exocrine system; is a dry eye syndrome; is a rheumatoid arthritis; is a Xerostomia

Genes annotated directly: confidence 2, TIGA (27):
HLA-DRB1, STAT1, HLA-B, GTF2IRD2, TSBP1, HLA-DOA, NCF1, IRF5, RXRB, GTF2IRD1, HLA-DQA1, HLA-DRB5, STAT4, COL11A2, CDC14C, GTF2I, ATP6V1F, KCP, FLNC, TNPO3, HLA-C, HLA-DPA1, HLA-DRA, SLC39A7, HLA-DPB1,
BTNL2, SPMIP1

Genes annotated directly: confidence 1, TIGA (14):
- ABCB5 (ATP binding cassette subfamily B member 5)
- NOTCH4 (notch receptor 4)
- FAM167A (family with sequence similarity 167 member A)
- GPX3 (glutathione peroxidase 3)
- UPK2 (uroplakin 2)
- CXCR5 (C-X-C motif chemokine receptor 5)
- BLK (BLK proto-oncogene, Src family tyrosine kinase)
- BCL9L (BCL9 like)
- IL12A (interleukin 12A)
- ANXA6 (annexin A6)
- TNFAIP3 (TNF alpha induced protein 3)
- SP8 (Sp8 transcription factor)
- TNIP1 (TNFAIP3 interacting protein 1)
- DDX6 (DEAD-box helicase 6)
